colon carcinoma
Saccharomyces cerevisiae S288C, Alliance of Genome Resources disease annotations

A colon cancer that has material basis in abnormally proliferating cells derives from epithelial cells.

Identifier: DOID:1520
Synonyms: carcinoma of colon; colonic carcinoma
Parent terms: is a colon cancer; is a carcinoma
Child terms with annotated genes: colon adenocarcinoma (21)
Evidence codes: IEA electronic annotation

Associated genes (5):
- CDC21 (thymidylate synthase): implicated via orthology, IEA based on TYMS (Hsa)
- RPL40A (ubiquitin-60S ribosomal protein eL40 RPL40A fusion protein): marker via orthology, IEA based on UBA52 (Hsa)
- MRL1 (Mrl1p): marker via orthology, IEA based on IGF2R (Hsa)
- RPL40B (ubiquitin-60S ribosomal protein eL40 RPL40B fusion protein): marker via orthology, IEA based on UBA52 (Hsa)
- FKH1 (forkhead family transcription factor FKH1): marker via orthology, IEA based on FOXA1 (Hsa)

Further genes annotated to more specific terms (20):
- ABF2 (DNA-binding protein ABF2)
- ADE6 (phosphoribosylformylglycinamidine synthase)
- CLD1 (carboxylic ester hydrolase)
- CYC8 (transcription regulator CYC8)
- ECM18 (alpha/beta hydrolase family protein)
- EFT1 (elongation factor 2)
- EFT2 (elongation factor 2)
- FUS3 (mitogen-activated serine/threonine-protein kinase FUS3)
- GAT1 (Gat1p)
- GTT2 (glutathione transferase GTT2)
- GZF3 (Gzf3p)
- HEM15 (ferrochelatase HEM15)
- ICT1 (lysophosphatidic acid acyltransferase ICT1)
- KEX2 (kexin KEX2)
- KSS1 (mitogen-activated serine/threonine-protein kinase KSS1)
- MGT1 (methylated-DNA--protein-cysteine methyltransferase)
- NPL3 (mRNA-binding protein NPL3)
- PBS2 (mitogen-activated protein kinase kinase PBS2)
- RNY1 (ribonuclease T2)
- SMC2 (condensin subunit SMC2)
